Transcription factor: ZNF717 (zinc finger protein 717)
Species: Homo sapiens
Database: ChEA3 tissue library, brain
Content: genes co-expressed with the factor in samples of this tissue

Co-expressed genes (300):
CCER1, RP11-419C19.3, CYTL1, OR7A15P, RP11-104C4.2, VPS25, OR8G1, RPS23P10, MRPL32P1, PDLIM5, RP11-447H19.2, TSPYL6, TRIM26, GALNS, HYAL3, FER, GOSR1, NUP214, LYSMD3, CCDC7, ZNF292, RP11-463M14.1, RP11-151H2.1, VTI1BP3, CWF19L1,
REXO1L1P, TMEM212, HTN1, LDHAL6CP, SMG1P5, SPINK13, AL356053.1, ASTN2, RPAP2, ANKRD36BP2, CCSER1, INMT-MINDY4, HSPH1, TXNDC9, CLN5, WDPCP, TMED6, SLC22A10, TTN, CYSLTR1, ABCA9, UCP1, MIPOL1, AC008171.1, KLF2P3,
OSBPL9P4, TIGD1, CAPS2, FRK, IL7, ATP10B, KATNB1, SULT1B1, XAF1, SMG1P1, ABO, KCNE4, RBPJ, DZIP3, VCPIP1, ZNF562, PDZPH1P, HSP90AA1, FAM241A, MORC4, CTB-23I7.3, KPNA5, VPS13C, ZHX1-C8orf76, TMEM45A,
PTPN4, KLF12, SMIM18, TBC1D8B, CFLAR, SFT2D2, ASB3, TPH2, PUS7L, BLOC1S6, FSIP2, FCRL5, RRAGB, B4GALNT2, SLC22A25, RP1-76C18.1, PRKG2, ARIH2OS, KAT6B, ZNF827, LRRC7, NEDD4, KYNU, ZC3H11D, IFT88,
ATP9B, ZNF638, ZNF736, SMG1P3, PPP1R9A, DYNC2H1, WNT10A, AL023806.1, GCC2, ADAM32, NFAT5, FRYL, ERVV-1, CFAP54, HAPSTR1, CFAP69, RP11-153M7.3, CXCR5, MACF1, ABCA6, LARP1B, RASA1, CTD-2554C21.2, ARHGAP15, SHISA9,
SOD2, BIRC6, KLRD1, MED12L, ZNF483, AP002962.1, DMD, DPY19L2P2, PARP15, SMS, ABCC9, NTRK3, TAOK1, TMEM182, FUT9, PCDH9, TUBE1, INTU, SPATA6L, GOLGB1, ZNF471, UGGT2, ZSCAN30, CHD9, EFCAB3,
CPLANE1, NOS1, GALR1, FAM171B, TBC1D32, FBXO15, FAM228B, CNTNAP3B, DST, SNX18P3, DPY19L2P1, MCF2L2, CCDC30, ERVW-1, DUX4L46, FTO, SPTLC3, ANKRD36, EPPIN, ZC4H2, LYST, FNIP1, SMG1P4, TPCN2, CCDC125,
CSMD3, AC008072.1, MAB21L3, VPS13A, TFPI, ATM, TRAPPC3L, HTN3, MED31, SEC22B, PNMA6A, WTAP, MDM4, DNAJB14, POTEC, ACSM2A, SOS2, XRCC6P4, HERC1, ARAP2, ADGRB3, TBC1D8, ALG11, THUMPD1, SLU7,
NOPCHAP1, ADAMTSL3, NBPF20, ASB4, SHPRH, NXNL2, DOCK4, APOL4, PCDHA4, VPS13B, ANKRD36C, PCMTD1, PHC3, NAV3, ACOT11, FMO5, N4BP2L2, C4BPB, PEG3, BLTP1, DNAJC10, AKR1B15, MAP4K5, CCDC88A, MYORG,
SNTG1, ODF2L, DELEC1, UPF3B, IGFL4, SAMD5, REV3L, OPHN1, LRP1B, TAAR5, HELZ, BLACE, ANKRD20A3P, EFCAB6, APOBEC2, MNAT1, PFKFB2, SCN1A, ORC4, TECRL, BMS1P1, NBEA, TCAF2, CYB5R4, ZNF37A,
RP11-536C10.3, SLFN12L, IL1RAPL1, MAP2, CDKL5, APC, AGAP9, NPAP1, EIF4E, SHC4, SAR1B, FBXL20, RP11-568K15.1, AC009948.7, CENPVL1, RP11-141O19.1, RDH16, SRSF6, KIAA1328, KCNV1, ANKRD20A5P, DNAH7, ARHGAP5, HYDIN2, ANKRD20A19P,
CYP3A5, ALDH6A1, TIMM21, POLR1HASP, LCLAT1, KLF8, RP11-33B1.1, OPRD1, GRIA2, ATP5F1AP10, EPHA6, CSMD1, TPTEP1, GADL1, ANKRD30B, ARL17B, RALGAPA1, HCG22, UBR5, DDX6, GPATCH2L, MYCBP2, SLC38A6, PPP1R12A, SLC30A2
